B cell, Liver
Mus musculus, CellMarker 2.0

Cell Ontology: CL:0000236
Papers: Luteinizing hormone receptor deficiency increases the susceptibility to alkylating agent-induced lymphomagenesis in mice. Hormones & cancer 2011 (PMID 21666843) | Single-Nuclei RNA Sequencing Assessment of the Hepatic Effects of 2,3,7,8-Tetrachlorodibenzo-p-dioxin. Cellular and molecular gastroenterology and hepatology 2020 (PMID 32791302) | Perivenous Stellate Cells Are the Main Source of Myofibroblasts and Cancer-Associated Fibroblasts Formed After Chronic Liver Injuries. Hepatology (Baltimore, Md.) 2021 (PMID 33817801) | Dissecting the single-cell transcriptomeunderlying chronic liver injury. Molecular therapy. Nucleic acids 2021 (PMID 34900395) | Transcriptional switch of hepatocytes initiates macrophage recruitment and T-cell suppression in endotoxemia. Journal of hepatology 2022 (PMID 35276271)
Tissue: Liver
Condition: normal

Marker genes (11):
- Ly6d (lymphocyte antigen 6 family member D): experiment (PMID 33817801, 34900395)
- Cd22 (CD22 antigen): experiment (PMID 21666843)
- Ms4a1 (membrane-spanning 4-domains, subfamily A, member 1): experiment (PMID 34900395)
- Cd79a (CD79A antigen (immunoglobulin-associated alpha)): experiment (PMID 35276271)
- Ighd (immunoglobulin heavy constant delta): experiment (PMID 34900395)
- Ebf1 (early B cell factor 1): experiment (PMID 32791302, 35276271)
- Ighm (immunoglobulin heavy constant mu): experiment (PMID 34900395)
- H2-Ob (histocompatibility 2, O region beta locus): experiment (PMID 34900395)
- Cd79b (CD79B antigen): experiment (PMID 34900395, 35276271)
- Fcmr (Fc fragment of IgM receptor): experiment (PMID 35276271)
- Cd19 (CD19 antigen): experiment (PMID 34900395)
